NAFAMOSTAT
Homo sapiens, DGIdb

Targets (11):
- TNF (tumor necrosis factor): TTD
- ALDH1A1 (aldehyde dehydrogenase 1 family member A1): DTC
- ASIC1 (acid sensing ion channel subunit 1): blocker; GuideToPharmacology
- TMPRSS2 (transmembrane serine protease 2): inhibitor; GuideToPharmacology
- TPSAB1 (tryptase alpha/beta 1): inhibitor; GuideToPharmacology
- TRPM7 (transient receptor potential cation channel subfamily M member 7): blocker; GuideToPharmacology
- C1R (complement C1r): inhibitor; GuideToPharmacology
- ASIC2 (acid sensing ion channel subunit 2): blocker; GuideToPharmacology
- TFF2 (trefoil factor 2): TTD
- ASIC3 (acid sensing ion channel subunit 3): blocker; GuideToPharmacology
- PRSS1 (serine protease 1): inhibitor; GuideToPharmacology
